Organism: Homo sapiens
Source: MSigDB 2026.2.Hs, GO biological process

Members (760):
A4GALT AAK1 ABCA1 ABCA12 ABCA2 ABCA3 ABCA4 ABCA7 ABCB1 ABCB4 ABCC1 ABCD1 ABCD2 ABCG1 ABHD17A ACE2 ADAM22 ADCK1 ADGRB1 AGK AGRN AHNAK AIF1 AKAP8L ALKBH4
ALOX15 ANK2 ANK3 ANKFY1 ANKLE2 ANKRD27 ANO3 ANO4 ANO5 ANO6 ANO7 ANO9 ANXA1 ANXA2 ANXA2P2 ANXA7 AP1G1 AP2M1 AP3B2 AP3D1 AP3M2 AP3S1 AP3S2 APOE APOO
APOOL APPL2 AR ARF1 ARF5 ARFGAP2 ARFGAP3 ARHGAP12 ARHGAP25 ARL6IP1 ARL8B ASAP1 ATG2A ATG2B ATG9A ATG9B ATL1 ATL2 ATL3 ATP10A ATP10B ATP10D ATP11A ATP11B ATP11C
ATP13A2 ATP1B1 ATP2C1 ATP8A1 ATP8A2 ATP8B1 ATP8B2 ATP8B3 ATP8B4 ATP9A ATP9B ATR AURKB AZIN2 BAG6 BAIAP2 BAIAP2L1 BAIAP2L2 BANF1 BCS1L BECN1 BET1 BET1L BIN1 BIN2
BIN3 BLTP1 BLTP3B BNIP1 BROX BTBD8 C2CD2L C2CD5 C3 C9orf72 CAMLG CAV1 CAV2 CAV3 CAVIN2 CCDC47 CCDC88A CD2 CD24 CD300A CD36 CD5L CDC42 CDC50A CDC50B
CDH2 CDK1 CEP55 CERS2 CERT1 CH25H CHCHD10 CHCHD3 CHCHD6 CHMP1A CHMP1B CHMP2A CHMP2B CHMP3 CHMP4A CHMP4B CHMP4BP1 CHMP4C CHMP5 CHMP6 CHMP7 CHP1 CHRNB1 CIBAR1 CIDEA
CIDEB CIDEC CLCN2 CLN3 CLPTM1L CLTRN CLU CNP CNTN2 CNTNAP2 COL5A1 COLEC12 CORO1C COX18 CPLANE2 CPLX1 CPLX2 CPLX3 CPLX4 CPTP CR1 CRIPT CSNK1D CTDNEP1 CTSL
CUL3 CXCR4 DAG1 DBNL DCSTAMP DCTN1 DEGS1 DES DLG2 DLG4 DMKN DMPK DNAJA3 DNAJC11 DNM1 DNM1L DNM2 DNM3 DOC2A DOC2B DOCK1 DPP4 EEA1 EGFR EHD2
ELMO1 EMC1 EMC10 EMC2 EMC3 EMC4 EMC6 EMC7 EMC8 EMC9 EMD EMP2 EPB41L3 EPG5 EPHB2 ESYT1 EXOC1 EXOC2 EXOC3 EXOC4 EXOC5 EXOC6 EXOC6B EXOC7 EXOC8
F2RL1 FA2H FABP1 FASLG FCGR1A FCHO2 FCHSD1 FCHSD2 FER1L5 FLOT1 FNBP1 FNBP1L FNTA FZD9 GAS6 GATA2 GBA2 GBF1 GCA GET1 GET3 GET4 GHITM GIT1 GLTP
GLTPD2 GOLPH3 GOLPH3L GOSR1 GOSR2 GPER1 GPHN GRIN3B GSN GULP1 HACE1 HAVCR1 HDAC3 HGS HILPDA HIP1R HSD17B13 HSPA8 HSPA9 HUWE1 ICA1 ICA1L IL1RAPL1 ILK IMMT
INSIG1 IQGAP1 IQSEC2 IST1 ITGA2 ITGAM ITGB2 KCNB1 KCNIP2 KIF20A KLHL12 LAMA1 LAMB1 LAMC1 LARGE1 LAT LEMD2 LETM1 LGI1 LHFPL4 LMNA LMNB1 LMNB2 LPCAT2 LPCAT3
LPIN1 LRCH4 LRP4 LRRC4 LRRC7 LRRK2 MAFB MAIP1 MAL MAPK15 MARCO MBP MEGF10 MESD MFN2 MFSD2A MFSD2B MIA2 MIA3 MICALL1 MICALL2 MICOS10 MICOS13 MICU1 MIMS1
MIR138-1 MIR26A1 MITD1 MMGT1 MOAP1 MSR1 MTCH1 MTCH2 MTMR3 MTMR4 MTSS1 MTSS2 MTTP MTX1 MTX2 MTX3 MUSK MVB12A MVB12B MX1 MX2 MYADM MYH10 MYH9 MYO18A
MYOC MYOF MYRF NAPA NAPG NAXE NCKAP1L NCLN NDRG1 NDRG4 NDUFA13 NECTIN2 NEK6 NEMP1 NHERF1 NKD2 NLGN1 NLGN2 NLGN3 NLGN4X NME3 NME4 NOMO1 NOMO2 NOMO3
NOX1 NPC1 NRCAM NRXN1 NRXN2 NSF NUP155 NUP93 OCRL OMA1 OPA1 OSBP OSBPL10 OSBPL11 OSBPL2 OSBPL3 OSBPL5 OSBPL6 OSBPL8 OSBPL9 OTOF OXA1L P2RX7 PACSIN1 PACSIN2
PACSIN3 PADI4 PALS1 PCTP PDCD6 PDCD6IP PDZD8 PEF1 PHETA1 PHETA2 PICALM PICK1 PIK3C2A PIKFYVE PINK1 PIP4K2A PIP4K2B PIP5K1C PITPNA PITPNB PITPNC1 PITPNM1 PITPNM2 PITPNM3 PLA2G5
PLAAT3 PLCG2 PLD3 PLD4 PLEC PLEKHA3 PLEKHA8 PLEKHA8P1 PLEKHJ1 PLEKHM1 PLK1 PLSCR1 PLSCR2 PLSCR3 PLSCR4 PLSCR5 PLTP PMP2 PPFIA1 PPP6C PPT1 PREB PRELID1 PRELID3B PRKCA
PRKCB PRKCI PRKN PRRT2 PRX PTCH1 PTCH2 PTEN PTPRC PTPRD RAB14 RAB1A RAB20 RAB2A RAB31 RAB34 RAB39A RAB3A RAB4B RAB5A RAB5IF RAB7A RAB7B RAB8A RABEP1
RABIF RAC1 RAPSN RCC1 REEP1 REEP3 REEP4 REEP5 RELN RFT1 RFTN1 RHOA RILP RILPL1 RILPL2 RIMBP2 RIMS1 ROMO1 RPH3A RPH3AL RTN1 RTN2 RTN3 RTN4 RTP1
RTP2 RTP3 RTP4 RTP5 RUBCNL RUFY1 RUFY4 S100A10 SAMD9 SAMM50 SAR1A SAR1B SCAP SCLT1 SCP2 SEC13 SEC16A SEC22A SEC22B SEC23A SEC23B SEC24A SEC24B SEC24C SEC24D
SEC31A SEC31B SEC61A1 SEPTIN8 SERINC2 SERINC3 SERINC5 SERP1 SGCZ SGTA SH3BP1 SH3GL1 SH3GL2 SH3GL3 SH3GLB1 SH3GLB2 SHANK3 SHISA6 SHISA7 SIRT2 SLC25A46 SLC2A4 SLC30A1 SLC66A2 SMPD1
SMURF1 SNAP23 SNAP25 SNAP29 SNAP47 SNAP91 SNCA SNF8 SNX1 SNX18 SNX3 SNX33 SNX5 SNX9 SOD1 SOX30 SPART SPAST SPG11 SPHK1 SPIRE1 SPIRE2 SPNS2 SPTBN1 SPTBN4
SSH1 STAM STAM2 STAP1 STARD7 STEEP1 STX10 STX11 STX12 STX16 STX17 STX18 STX19 STX1A STX1B STX2 STX3 STX4 STX5 STX6 STX7 STX8 STXBP1 STXBP2 STXBP6
SURF4 SYNGR1 SYNGR2 SYNGR3 SYNGR4 SYNJ1 SYNJ2 SYP SYT1 SYT11 SYT13 SYT2 SYT3 SYT4 SYT5 SYT7 SYT8 SYT9 SYTL4 TAFAZZIN TARDBP TBC1D20 TFG TGFB2 TGFBRAP1
THBS1 TIMM10 TIMM10B TIMM13 TIMM22 TIMM29 TIMM50 TIMM8A TIMM8B TIMM9 TIPE3 TLCD1 TLCD2 TLK1 TMCC1 TMCO1 TMED10 TMED2 TMED9 TMEFF2 TMEM11 TMEM126A TMEM147 TMEM170A TMEM175
TMEM201 TMEM33 TMEM41B TMEM43 TMEM63B TOM1 TOMM20 TOMM22 TOMM40 TOMM5 TOMM6 TOMM7 TOMM70 TOR1A TOR1AIP1 TOR1AIP2 TOR1B TRAM1 TRAM1L1 TRAM2 TRAPPC1 TRAPPC10 TRAPPC11 TRAPPC12 TRAPPC13
TRAPPC2 TRAPPC2B TRAPPC2L TRAPPC3 TRAPPC4 TRAPPC5 TRAPPC6A TRAPPC6B TRAPPC8 TRAPPC9 TRDN TREM2 TRIAP1 TRIM72 TRIP10 TRPC5 TSG101 TSNARE1 TTPA UBAP1 UBE2I UBL4A UGCG UQCC3 USE1
USO1 VAMP1 VAMP2 VAMP3 VAMP4 VAMP7 VAMP8 VAPA VAPB VAT1 VCPIP1 VDAC2 VIPAS39 VMP1 VPS11 VPS13A VPS13C VPS13D VPS16 VPS18 VPS25 VPS28 VPS33A VPS33B VPS36
VPS37A VPS37B VPS37C VPS37D VPS39 VPS41 VPS4A VPS4B VPS8 VRK1 VTI1A VTI1B WASL WDR83OS WHAMM WNK1 XKR4 XKR6 XKR7 XKR8 XKR9 XRCC4 YIPF4 YIPF5 YIPF7
YJEFN3 YKT6 YME1L1 ZDHHC2 ZFYVE19 ZFYVE26 ZMPSTE24 ZMYND8 ZNRF1 ZNRF2

Set: GOBP_MEMBRANE_ORGANIZATION
membrane organization
Exact source: GO:0061024
